# endosomal lumen acidification

Organism: Macaca mulatta
Source: Gene Ontology annotations
Aspect: biological process
Evidence codes: IEA electronic annotation

Any process that reduces the pH of the endosomal lumen, corresponding to an increase in hydrogen ion concentration.

Genes annotated directly (1):
- TMEM9 (transmembrane protein 9): involved in, IEA

Identifier: GO:0048388
Parent terms: is a intracellular pH reduction; part of endosome organization
